# ZNF449 (zinc finger protein 449)

Organism: Homo sapiens
Source: ChEA3, ARCHS4 co-expression library
Content: the 300 genes whose expression follows the factor's most closely across public RNA-seq samples

Co-expressed genes (300):
YWHAZP8, OR2L6P, ATP2B1, ZFR, ENC1, HOMER1, R3HDM1, LZTFL1, PFN2, CNOT7, INTS4, PJA2, GRIA2, EPGN, NPIPA8, TMEM14EP, NAA25, PTP4A1P1, SRP9, RPS29P22, ATP6AP2, FANCL, GDAP1, TIA1, MCHR2,
WSB1, CCNT2, TPRG1, RTL6, HACE1, HNRNPDL, SYT1, ATL1, RO60, PNISR, MTCO1P21, TARBP1, PRNP, ORC3, PMM2P1, ANKAR, WASF1, ARHGAP21, TTC14, MORF4L1, PSD3, HSPA13, RPL26P31, RASAL2, LRRC40,
NSD3, HERC2P2, PPP1R12A, SERINC3, ZNF138, GRM5, EXOC5, KCNT2, TRIM9, TTLL7, MARCHF6, EPHA4, FAM153A, FOXJ2, CXADR, SNAP25, LRFN5, ZDHHC21, NREP, ENAH, CCDC14, FNBP1L, NUDT21, PPP1R12BP2, CCP110,
ZNF540, MARCHF7, TPGS2, RPL38P1, DYNC1I2, USP9Y, TFG, CUL5, MPDZ, BBS7, EXTL2, C2CD5, GOLGA8A, MLLT11, HDAC2, KLHDC2, RPL31P54, CHRM3, YWHAQ, GSTA4, KCNA1, CLASP2, FAM171B, USP32P2, MAGED1,
MORF4L2, ARGLU1, LONRF2, SCYL2, MYEF2, DMXL2, PREPL, ATRX, CBX5, KLHL7, HECTD2, CALM2, TUBE1, CDH2, CDC7, MAP4K3, RCN2, ZRANB2, NDUFA5P4, FAR1, ZNF148, PLS3, SMARCAD1, OXR1, PHF3,
WDR33, TMEM178A, TTC3, HLTF, CNTN5, CCDC88A, TMEM47, PSMC1P8, MYSM1, DNM2, DCUN1D1, TCEAL8, PFN1, SKIC3, ZNF883, VBP1, SEC61A2, HYCC2, GLRB, ZDHHC17, ZC2HC1A, RBFOX2, MAP2K2, SLC25A36, PHF6,
PAIP1, OR5BS1, ARSLP1, LIN7C, CCNG1, UHRF2P1, GABRA4, ZNF260, SC5D, ATP6V1A, SLC4A10, RUFY3, PPP1CB, WNK3, OR1R1, PDP1, NPY5R, KPNA3, PPP6R1, SPIN1, ARMCX2, CA7, GRIA3, PWWP3B, LRRC49,
WDR7, GOLGA8B, COL24A1, RASA2, ZNF250, ZNF569, OR5AW1P, DLGAP5, VEZT, TUBA1A, ZNF512, CLK4, CEP170, IMPDH1P4, EPN1, TNNI3K, DNM1L, RAB1B, NAE1, EXOC1, SCOC, RBM18, PCMTD2, SEPTIN7, SLC39A10,
IGDCC4, SMARCE1, SRGAP2C, CKAP5, SNX4, CRMP1, DPY19L2P1, HMGCR, USP32P1, CBR4, ARL14EP, MRFAP1L1, CADPS, MARCKS, FAM153B, UGGT2, CMTM1, TCEAL7, TMEM263, TAF9B, VPS29, FUT9, RAB18, MLIP, SF3A3P2,
SSR1, ORC2, SUDS3, NBEA, RAB5C, SYNGR2, ETNK1, ARPP19, THOC2, MSMO1, NAPA, ZNF518B, FZD3, TAFA1, CHD9, ABI2, SF1, KIF5B, FASTKD1, RTN1, TM2D3, MAP3K11, OAZ1, ARPC1B, VPS35,
NUDT11, DPYSL2, TIMM21, HAT1, UBA6, HTR2A, ZNF207, SHPRH, UBA3, PARP2, CSK, DCP2, SASS6, MOB4, DNAJB1P1, SYMPK, LUC7L3, MINDY3, MBOAT2, STK39, SLC35A1, EXD2, STMN1, ZBTB43, CENPE,
TRIM36, FOXG1, CACNA2D1, LNPK, GULP1, PTPRG, GNG2, MIS12, ABHD17A, PARPBP, SPDL1, RUFY2, COPS8, BRWD1, ANKRD46, ATAD1, PKN1, EEF1D, PITPNM1, CNRIP1, SEPTIN2, CCDC85A, SLC35A5, ZMPSTE24, PGAP1
